Gene set: disordersreview
Species: Homo sapiens
Database: Harmonizome dataset GeneRIF Biological Term Annotations
Set type: biological term
Association: gene-biological term associations from literature-supported statements describing functions of genes
Measurement: association by literature curation

Genes (10):
LOC643387 CTNNB1 FOXP2 GAPDH OPRM1 MAPT JAK2 GDNF BDNF BDKRB1
